Compound: PD233316
Species: Homo sapiens
Database: Probes & Drugs

Targets (6):
- ALDH1A1 (aldehyde dehydrogenase 1 family member A1): biochemical pActivity 4.4
- KMT2A (lysine methyltransferase 2A): biochemical pActivity 5.45
- MEN1 (menin 1): biochemical pActivity 5.45
- FFP: biochemical pActivity 4.6
- AMPC: biochemical pActivity 5.65
- SMN1 (survival of motor neuron 1, telomeric): biochemical pActivity 4.45
